Regulation of Stress-Activated Protein Kinase Signaling Cascade (GO:0070302)
Homo sapiens, Enrichr library GO Biological Process 2026

Set type: genes annotated to a Gene Ontology biological process
Resource: http://www.geneontology.org/

Genes (11):
CD36, FAS, GREM1, GSTP1, MAP2K1, MAP2K2, MAP3K20, MAPK1, MAPK3, NBR1, PAGE4
